Organism: Homo sapiens
Source: ChEA3 tissue library, circulatory
Content: genes co-expressed with the factor in samples of this tissue

Co-expressed genes (300):
STEAP2, HSD11B1, LACC1, SPATA13, AC005255.3, SERF1AP1, FER1L6, RPL13AP5, APLF, FGF7, CTB-79E8.3, CP, LCA5, ITGB1P1, HELQ, CCDC191, ZNF354B, SLU7, ANKRA2, C10orf53, EEF1B2P3, ATP7B, TREML2, CTB-55P19.1, TMEM232,
ENOX1, CCL7, PNPLA8, AC090094.1, IFT38, IL36RN, OR52A5, MIA2, TLE4, RP11-65B7.2, CCL11, ABCA1, FIP1L1, DPP4, ADAMTS3, METTL14, BTBD8, ZNF354C, KRTAP21-4P, AGGF1, RP11-466H18.1, MTATP6P29, CWC22, AC107982.4, ATG14,
IFT80, ODR4, KLF2P4, FRG1HP, ATF1, FAP, FAM204A, TBC1D23, IL24, MAN1A1, NKAPD1, PRPF39, IRAK1BP1, MIA3, CSNK1G3, IL36B, CEP63, SNX2, ASAH2B, RAB9A, GORAB, EEA1, KIF27, FBXW7, LIPK,
RGS9, CDKL4, TIMM8AP1, RP11-231C18.3, ARHGAP12, TMSB4XP6, AL022397.1, TUT7, NRSN1, ARL14EP, NUB1, KRCC1, TSLIG2, IMPACT, NUCB2, MTRNR2L12, AC026348.1, CTSO, MMAA, OSBPL8, RASA2, RP11-108K3.5, HS3ST2, ZNF658, AP1AR,
SPAM1, WDR20, ZMAT4, AC016700.6, ABI1, CEP120, MOB3C, TTC17, RBM41, PTER, SAR1A, YTHDC1, LRRC15, JMY, RP4-631H13.6, DYNC2H1, HBP1, LPAR1, GCG, SLC41A2, ESCO1, GIGYF2, ZSCAN12, ABCA9, GPATCH2,
TMEM18, KRTAP10-10, SOD2, UFM1, CFAP58, CCDC186, UBE2D3P3, PIM1, LZTFL1, OR4K2, RSPH3, NR3C1, KLHL28, ANKRD13C, RP11-1109M24.14, ADAMTS6, MAP4K3, DNAJC25, SLFN5, RP13-461N9.2, BROX, HDIP1, THOC2, NPR3, FUT8,
RCBTB2P1, ADD3, ALDH8A1, TNIP3, GPR101, SDCCAG8, BEST1, KCND2, CEP162, CTSK, TRIM23, MAPK6, ARNT, PCF11, CREG1, TMEM134, PHLDA1, GAGE12F, GAGE12G, RB1CC1, HMGN1P30, RSRC1, CDKL3, ETAA1, MMP3,
EAPP, TCP11L2, AL356053.1, RASSF8, PHF3, CNTLN, DDR2, RP11-304C12.4, CNOT4, CFH, PSD3, GSAP, AHR, RP11-211G3.2, OVCH1, SDAD1P1, AGAP5, CTD-3092A11.1, RP11-872D17.8, CAB39, LIPM, ZNF829, CATSPERE, DSEL, MEIS1,
PPIL4, MITD1, RNASEL, AZI2, DTWD1, BICC1, MPHOSPH8, IFT74, WDR5B, ZNF841, ZNF594, RP11-432B6.3, MTIF3, OR52J3, CFAP43, PRKAA1, KRT8P38, GTF2IRD2B, TMSB10P1, OSBPL9, OXR1, FST, COMMD3-BMI1, TMX4, OR5M11,
IQUB, SEMA3E, RP11-397J20.1, BBS7, RP11-159D12.5, PLCB1, FAM76B, LNP1, SUPT7L, YPEL4, GOLGB1, CCPG1, C9orf85, ZRANB1, TAOK3, UFL1, VCAM1, DRC9, FAM120C, PYGO1, UPF2, CETN3, AC012065.5, RBM25, LRRC17,
CTD-3018O17.5, PPP1R12A, ZNF25, PPIL3, CXCL6, MME, DCUN1D1, TRIQK, EBAG9, VPS41, DNAI4, WBP4, TRPA1, ZSCAN29, CDC37L1, KIZ, GLT8D2, TSC1, RGPD8, OR5AS1, SLC39A6, DAZ4, SPIN3, PRPF18, ANKRD26,
RP11-19N8.6, TRIM2, SACK1C, ZHX1, SRGAP2C, USP47, OR2G6, VCPIP1, KIAA1586, AC009120.3, ZNF699, PIBF1, USO1, GTF2H2C, SAXO6, TUBE1, RP11-449H3.3, ARID5B, CFAP97, ZNF230, IFT57, UGCG, SCRN3, SPAG16, AS3MT

Transcription factor: IRF2 (interferon regulatory factor 2)
